Gene set: colonic neoplasms
Species: Homo sapiens
Database: Harmonizome dataset GAD Gene-Disease Associations
Set type: disease
Association: gene-disease associations curated from genetic association studies
Measurement: genetic association by data aggregation from genome-wide association and other genetic association studies

Genes (36):
- OGG1 (8-oxoguanine DNA glycosylase)
- CASR (calcium sensing receptor)
- IL22 (interleukin 22)
- BRAF (B-Raf proto-oncogene, serine/threonine kinase)
- GSTT1 (glutathione S-transferase theta 1)
- MTHFR (methylenetetrahydrofolate reductase)
- KRAS (KRas proto-oncogene, GTPase)
- NAT1 (N-acetyltransferase 1)
- CYP27B1 (cytochrome P450 family 27 subfamily B member 1)
- UGT1A9 (UDP glucuronosyltransferase family 1 member A9)
- TCF7L2 (transcription factor 7 like 2)
- GSTM1 (glutathione S-transferase mu 1)
- CYP24A1 (cytochrome P450 family 24 subfamily A member 1)
- RETN (resistin)
- IRS1 (insulin receptor substrate 1)
- PIK3R1 (phosphoinositide-3-kinase regulatory subunit 1)
- HABP4 (hyaluronan binding protein 4)
- ADA (adenosine deaminase)
- MSH2 (mutS homolog 2)
- LEPR (leptin receptor)
- VDR (vitamin D receptor)
- SLC22A3 (solute carrier family 22 member 3)
- TP53 (tumor protein p53)
- IGFBP3 (insulin like growth factor binding protein 3)
- IGF1 (insulin like growth factor 1)
- NAT2 (N-acetyltransferase 2)
- GALNT12 (polypeptide N-acetylgalactosaminyltransferase 12)
- LEP (leptin)
- MSH6 (mutS homolog 6)
- TYMS (thymidylate synthetase)
- CYP1A1 (cytochrome P450 family 1 subfamily A member 1)
- IRS2 (insulin receptor substrate 2)
- CALB2 (calbindin 2)
- UGT1A1 (UDP glucuronosyltransferase family 1 member A1)
- PIK3CA (phosphatidylinositol-4,5-bisphosphate 3-kinase catalytic subunit alpha)
- VEGFA (vascular endothelial growth factor A)
